# HP_PROGRESSIVE_DISTAL_MUSCULAR_ATROPHY

Organism: Homo sapiens
Source: MSigDB 2026.2.Hs, Human Phenotype Ontology

Progressive distal muscular atrophy. Progressive muscular atrophy affecting muscles in the distal portions of the extremities. [https://orcid.org/0000-0002-0736-9199]

Members (35):
PRPH UNC13A CHCHD10 VAPB ERBB4 PFN1 TBK1 CHMP2B TRPV4 NEK1 CFAP410 GLE1 DCTN1 DAO LRP12 TAF15 VCP FUS CCNF SQSTM1 TREM2 FIG4 TARDBP HNRNPA1 ASAH1
ATXN2 GLT8D1 OPTN ANG PNKP SOD1 UBQLN2 MATR3 NEFH ANXA11

Exact source: HP:0008955
